Organism: Pseudomonas aeruginosa PAO1
Source: Gene Ontology annotations
Aspect: biological process
Evidence codes: IBA biological aspect of ancestor; IEA electronic annotation; TAS traceable author statement

Genes annotated directly (1):
- PA4923 (hypothetical protein): involved in, TAS PMID:29901273; IEA; IBA

GO term: cytokinin biosynthetic process
The chemical reactions and pathways resulting in the formation of cytokinins, a class of adenine-derived compounds that can function in plants as growth regulators.
Identifier: GO:0009691
Synonyms: cytokinin anabolism; cytokinin biosynthesis; cytokinin formation; cytokinin synthesis
Parent terms: is a cytokinin metabolic process; is a hormone biosynthetic process
